dme-miR-4
Drosophila melanogaster, miRecords validated targets

Validated targets (9):
- bap (bagpipe): PMID 15723116
- BobA (Brother of Bearded A): PMID 16330759
- Brd (Bearded): PMID 16330759
- E(spl)m4-BFM (Enhancer of split m4, Bearded family member): PMID 16330759
- E(spl)m5-HLH (Enhancer of split m5, helix-loop-helix): PMID 16330759
- E(spl)malpha-BFM (Enhancer of split malpha, Bearded family member): PMID 16330759
- E(spl)mdelta-HLH (Enhancer of split mdelta, helix-loop-helix): PMID 16330759
- E(spl)mgamma-HLH (Enhancer of split mgamma, helix-loop-helix): PMID 16330759
- Tom (Twin of m4): PMID 16330759
